# superoxide metabolic process (GO:0006801)

Organism: Caenorhabditis elegans
Source: WormEnrichr library Coexpression Predicted GO Biological Process 2018
Set type: genes predicted for the term from their co-expression with genes already linked to it

Genes (138):
- abhd-5.1 (Abhydrolase domain-containing protein abhd-5.1)
- abts-4 (Anion exchange protein)
- aex-6 (small monomeric GTPase)
- ant-1.2 (ADP/ATP translocase)
- arx-7 (Actin-related protein 2/3 complex subunit 5)
- blos-4 (Biogenesis of lysosome-related organelles complex 1 subunit 4)
- C01A2.4 (Charged multivesicular body protein 2b)
- C01C4.3 (Protein kinase domain-containing protein;Putative serine/threonine-protein kinase C01C4.3)
- C07H6.2 (E3 ubiquitin-protein ligase PPP1R11)
- C25G4.2 (Esterase C25G4.2)
- C30B5.2 (Vacuolar protein sorting-associated protein 55 homolog)
- C37C3.12 (Pituitary tumor-transforming gene 1 protein-interacting protein)
- C38C3.4 (non-specific serine/threonine protein kinase)
- C47G2.3 (Mitochondrial import inner membrane translocase subunit tim-22)
- cal-1 (Calmodulin-like protein;EF-hand domain-containing protein)
- cal-2 (EF-hand domain-containing protein)
- cal-4 (EF-hand domain-containing protein)
- cal-8 (EF-hand domain-containing protein)
- cdd-2 (Cytidine deaminase)
- cdr-3 (CaDmium Responsive)
- cex-1 (Calexcitin-1)
- cex-2 (Calexcitin-2)
- clc-1 (Claudin)
- cnc-11 (CaeNaCin (Caenorhabditis bacteriocin))
- cox-6A (Cytochrome c oxidase subunit 6A, mitochondrial)
- cpx-1 (Putative complexin-1)
- cri-2 (Putative metalloproteinase inhibitor tag-225)
- ctl-3 (Catalase)
- cyc-2.1 (Cytochrome c 2.1)
- dhfr-1 (Putative dihydrofolate reductase)
- djr-1.2 (Glutathione-independent glyoxalase DJR-1.2)
- dlc-2 (putative dynein light chain 2, cytoplasmic)
- dlc-3 (Dynein light chain)
- dph-3 (DPH-type MB domain-containing protein;Diphthamide biosynthesis protein 3)
- E02A10.3 (EF-hand domain-containing protein)
- emre-1 (Essential MCU regulator, mitochondrial)
- ets-9 (ETS domain-containing protein)
- F13D11.3 (Protein-tyrosine-phosphatase)
- F26A3.4 (Protein-tyrosine-phosphatase)
- F36F2.1 (Actin-binding Rho-activating protein)
- F42F12.4 (Acireductone dioxygenase)
- F54B8.4 (Small, acid-soluble spore protein gamma-type)
- F55C10.5 (Protein phosphatase 1 regulatory subunit 14B)
- F59A7.2 (Late embryogenesis abundant protein D-29-like)
- fis-2 (FIS1-related protein fis-2)
- flp-16 (GQTFVRF-amide)
- flp-18 (SVPGVLRF-amide 3)
- flp-21 (GLGPRPLRF-amide)
- flp-22 (SPSAKWMRF-amide 3)
- ftn-1 (Ferritin)
- gstk-2 (Glutathione s-transferase kappa 2)
- gtf-2A2 (Transcription initiation factor IIA subunit 2)
- hen-1 (HEsitatioN behavior)
- hint-3 (Adenosine 5'-monophosphoramidase HINT3)
- his-71 (Histone H3.3 type 1)
- hsb-1 (Heat shock factor-binding protein 1)
- ins-1 (Insulin-like peptide INSL5)
- ins-17 (Insulin-like peptide 17)
- ins-18 (INSulin related)
- iscu-1 (NIF system FeS cluster assembly NifU N-terminal domain-containing protein)
- lea-1 (Plant Late Embryo Abundant (LEA) related)
- lgg-3 (Ubiquitin-like protein atg-12)
- lsm-6 (U6 snRNA-associated Sm-like protein LSm6)
- lsm-7 (U6 snRNA-associated Sm-like protein LSm7)
- M03C11.1 (Protein kinase domain-containing protein)
- mai-2 (ATPase inhibitor mai-2, mitochondrial)
- moc-6 (Molybdopterin synthase sulfur carrier subunit)
- mrpl-55 (39S ribosomal protein L55, mitochondrial)
- mrps-18A (28S ribosomal protein S18a, mitochondrial)
- mtl-1 (Metallothionein-1)
- mxl-2 (Max-like protein homolog 2)
- ncs-1 (Neuronal calcium sensor 1)
- ndub-3 (NADH dehydrogenase)
- nduf-6 (putative NADH dehydrogenase)
- ndx-4 (Bis(5'-nucleosyl)-tetraphosphatase)
- nex-1 (Annexin)
- nlp-1 (Neuropeptide-like protein 1)
- nlp-40 (Peptide P4)
- nlp-7 (Neuropeptide-like protein 7)
- nxt-1 (NTF2-related export protein)
- oaz-1 (Ornithine decarboxylase antizyme)
- pas-6 (Proteasome subunit alpha type-1)
- pbs-4 (Proteasome subunit beta type-2)
- pgk-1 (putative phosphoglycerate kinase)
- phip-1 (Sex-regulated protein janus-B)
- prdx-2 (Peroxiredoxin prdx-2)
- ptps-1 (Putative 6-pyruvoyl tetrahydrobiopterin synthase)
- R07E3.4 (ADP/ATP translocase)
- R07E4.3 (Cytochrome b-c1 complex subunit 8)
- rab-19 (Ras-related protein Rab-43)
- rab-39 (Ras-related protein rab-39)
- rab-6.1 (Ras-related protein rab-6.1)
- ral-1 (small monomeric GTPase)
- ran-4 (putative nuclear transport factor 2)
- ras-1 (R-RAS related)
- rnf-5 (E3 ubiquitin ligase rnf-5;RING finger protein 5;RING-type E3 ubiquitin transferase)
- romo-1 (Reactive oxygen species modulator 1)
- rpl-34 (Large ribosomal subunit protein eL34)
- rps-19 (Small ribosomal subunit protein eS19)
- rsl-24D1 (putative ribosome biogenesis protein RLP24)
- scrm-1 (Phospholipid scramblase)
- scrm-4 (Phospholipid scramblase)
- sdhd-1 (Putative succinate dehydrogenase)
- serp-1.2 (Stress-associated endoplasmic reticulum protein)
- sftb-6 (Splicing factor 3B subunit 6-like protein)
- sid-5 (Systemic RNA interference defective protein 5)
- skr-3 (Skp1-related protein)
- slc-36.5 (Amino acid transporter transmembrane domain-containing protein)
- snb-1 (Synaptobrevin-1)
- snt-3 (C2 domain-containing protein)
- sod-3 (Superoxide dismutase)
- spp-1 (Saposin B-type domain-containing protein)
- spp-3 (Saposin B-type domain-containing protein)
- swt-1 (Sugar transporter SWEET1)
- swt-6 (Sugar transporter SWEET)
- syx-2 (Putative syntaxin-2)
- szy-2 (Protein phosphatase inhibitor 2)
- T13F2.2 (Putative RNA polymerase II transcriptional coactivator)
- T27E9.2 (Cytochrome b-c1 complex subunit 6)
- tag-243 (Costars domain-containing protein)
- tat-4 (Phospholipid-transporting ATPase)
- tin-13 (Mitochondrial import inner membrane translocase subunit tim-13)
- tin-9.1 (Mitochondrial import inner membrane translocase subunit Tim9)
- tli-1 (CUE domain-containing protein)
- tni-4 (Troponin I 4)
- tppp-1 (Tubulin polymerization-promoting protein homolog)
- twk-7 (TWiK family of potassium channels protein 7)
- ubl-5 (Ubiquitin-like protein 5)
- unc-108 (Ras-related protein Rab-2)
- upb-1 (Beta-ureidopropionase)
- upp-1 (Uridine and thymidine phosphorylase)
- vamp-8 (V-SNARE coiled-coil homology domain-containing protein)
- W04C9.2 (MICOS complex subunit MIC13)
- Y4C6B.2 (Amino acid transporter transmembrane domain-containing protein)
- Y54G2A.18 (Endoplasmic reticulum transmembrane protein)
- Y57E12AL.6 (uncharacterized protein)
- Y57G11C.33 (Ras modification protein ERF4)
- ZK512.4 (Signal recognition particle 9 kDa protein)
